RPI002 006674
Homo sapiens, miEAA, NPInter mature

microRNAs (11):
- hsa-miR-106a-3p
- hsa-miR-296-3p
- hsa-miR-31-5p
- hsa-miR-3184-3p
- hsa-miR-335-3p
- hsa-miR-370-3p
- hsa-miR-423-5p
- hsa-miR-491-3p
- hsa-miR-6835-3p
- hsa-miR-6893-3p
- hsa-miR-874-3p
